positive regulation of retinal ganglion cell axon guidance (GO:1902336)
Rattus norvegicus, miEAA, GO Annotations indirect mature

microRNAs (4):
- rno-miR-150-5p
- rno-miR-203a-3p
- rno-miR-29a-3p
- rno-miR-29b-3p
